Organism: Mus musculus (genes given as human orthologs)
Source: Harmonizome dataset MPO Gene-Phenotype Associations
Set type: phenotype
Association: gene-phenotype associations from phenotyping studies of knockout mice
Measurement: association by various assays depending on phenotype

Genes (12):
AKAP13, ARID3A, ATP11C, BCL3, CD22, CD79A, HAX1, NFKB2, NFKBIA, PLCG2, SPPL2A, SYK

Gene list: abnormal transitional stage t2 b cell morphology
any structural anomaly of a type of transitional stage B cell that has the phenotype surface IgM-positive, surface IgD-postive, CD21-positive, CD23-positive, CD62L-negative, and is located in the splenic B follicles (Mammalian Phenotype Ontology, MP_0009920)
Link: http://www.informatics.jax.org/searches/Phat.cgi?id=MP:0009920
